Organism: Homo sapiens
Source: DISEASES (Jensen lab), knowledge channel; confidence from 1 to 5

Genes annotated directly (1):
- HCCS (holocytochrome c synthase): confidence 5, MedlinePlus

Term: linear skin defects with multiple congenital anomalies 1
A syndromic microphthalmia characterized by unilateral or bilateral microphthalmia and linear skin defects on the face and neck in females and in utero lethality in males that has material basis in heterozygous or hemizygous mutation in the HCCS gene on chromosome Xp22.2.
Identifier: DOID:0111808
Synonyms: LSDMCA1; MCOPS7; microphthalmia, dermal aplasia, and sclerocornea; microphthalmia-dermal aplasia-sclerocornea syndrome; microphthalmia with linear skin defect syndrome; microphthalmia with linear skin lesions syndrome
Parent terms: is a X-linked dominant disease; is a syndromic microphthalmia; is a MLS syndrome
